# deoxyinosine catabolic process

Organism: Gallus gallus
Source: Gene Ontology annotations
Aspect: biological process
Evidence codes: IBA biological aspect of ancestor; IEA electronic annotation

The chemical reactions and pathways resulting in the breakdown of deoxyinosine, hypoxanthine deoxyriboside.

Genes annotated directly (2):
- XDH (xanthine dehydrogenase): involved in, IEA
- PNP (purine nucleoside phosphorylase): involved in, IBA

Identifier: GO:0006149
Synonyms: deoxyinosine breakdown; deoxyinosine catabolism; deoxyinosine degradation
Parent terms: is a deoxyinosine metabolic process; is a 2'-deoxyribonucleoside catabolic process; is a purine deoxyribonucleoside catabolic process
